Organism: Rattus norvegicus
Source: Rat Genome Database disease ontology annotations
Evidence codes: ISO sequence orthology; ISS sequence or structural similarity

Genes annotated directly (2):
- Tcirg1 (T-cell immune regulator 1, ATPase H+ transporting V0 subunit A3): ISO from ClinVar PMID:10888887
- Vps13a (vacuolar protein sorting 13 homolog A): ISO from OMIM; ISO from ClinVar PMID:11381253; ISS from MouseDO

Disease: choreaacanthocytosis
A neuroacanthocytosis characterized by progressive neurodegeneration and red cell acanthocytosis, with onset in the third to fifth decade of life and has material basis in homozygous or compound heterozygous mutation in the VPS13A gene, which encodes chorein, on chromosome 9q21.
Identifier: DOID:0050766
Synonyms: CHAC; chorea acanthocytosis; chorea acanthocytosis syndrome; choreo-acanthocytosis; choreoacanthocytosis; Levine-Critchley syndrome
Parent terms: is a autosomal recessive disease; is a neuroacanthocytosis
